Organism: Homo sapiens
Source: miEAA, miRBase Cluster precursor

microRNAs (2):
hsa-mir-16-1 hsa-mir-15a

microRNA set: chr13 50048973 50049201
